amino acid binding
Mus musculus, Gene Ontology annotations

Binding to an amino acid, organic acids containing one or more amino substituents.

Identifier: GO:0016597
Parent terms: is a binding
Child terms with annotated genes: glycine binding (14); glutamate binding (15); arginine binding (7); L-leucine binding (6); serine binding (4); L-DOPA binding (1); L-tyrosine binding (2)
Aspect: molecular function
Evidence codes: IDA direct assay; IEA electronic annotation; ISO sequence orthology; ISS sequence or structural similarity

Genes annotated directly (6):
- Slc1a3 (solute carrier family 1 (glial high affinity glutamate transporter), member 3): enables, IDA PMID:7903437
- Dpys (dihydropyrimidinase): enables, ISO; ISS PMID:8307005
- Ass1 (argininosuccinate synthetase 1): enables, IEA; ISO
- Cad (carbamoyl-phosphate synthetase 2, aspartate transcarbamylase, and dihydroorotase): enables, IEA
- Otc (ornithine transcarbamylase): enables, IEA; ISO
- Casr (calcium-sensing receptor): enables, ISS; IEA; ISO

Genes annotated directly: enables, ISO (15):
- Ddah1 (dimethylarginine dimethylaminohydrolase 1)
- Ddc (dopa decarboxylase)
- Fmo3 (flavin containing monooxygenase 3)
- Gchfr (GTP cyclohydrolase I feedback regulator)
- Gfpt1 (glutamine fructose-6-phosphate transaminase 1)
- Got2 (glutamatic-oxaloacetic transaminase 2, mitochondrial)
- Hdc (histidine decarboxylase)
- Ido1 (indoleamine 2,3-dioxygenase 1)
- Mat1a (methionine adenosyltransferase 1A)
- Mat2a (methionine adenosyltransferase 2A)
- Mtr (5-methyltetrahydrofolate-homocysteine methyltransferase)
- Pah (phenylalanine hydroxylase)
- Scly (selenocysteine lyase)
- Shmt1 (serine hydroxymethyltransferase 1 (soluble))
- Th (tyrosine hydroxylase)

Genes annotated directly: enables, ISO; IEA (9):
- Tat (tyrosine aminotransferase)
- Kars1 (lysyl-tRNA synthetase 1)
- Shmt2 (serine hydroxymethyltransferase 2 (mitochondrial))
- Agxt (alanine-glyoxylate aminotransferase)
- Tdo2 (tryptophan 2,3-dioxygenase)
- Slc6a13 (solute carrier family 6 (neurotransmitter transporter, GABA), member 13)
- Prodh (proline dehydrogenase)
- Aars1 (alanyl-tRNA synthetase 1)
- Slc6a11 (solute carrier family 6 (neurotransmitter transporter, GABA), member 11)

Further genes annotated to more specific terms (41):
Castor1 Cep104 Cps1 Gad1 Gad2 Gclc Gldc Glra1 Glra2 Glra3 Glra4 Glrb Glud1 Glul Gnmt Gpr143 Grik1 Grin1 Grin2a Grin2b Grin2c Grin2d Grin3a Grin3b Grm7
Gss Nos2 Nos3 Rars1 Sesn1 Sesn2 Sesn3 Slc1a1 Slc38a9 Slc7a6 Srr Thnsl2 Tm4sf5 Ubr1 Ubr2 Yars2
